# SREBP signaling pathway

Organism: Schizosaccharomyces pombe
Source: Gene Ontology annotations
Aspect: biological process
Evidence codes: EXP inferred from experiment; IBA biological aspect of ancestor; IDA direct assay; IEA electronic annotation; IGI genetic interaction; IMP mutant phenotype

The series of molecular signals from the endoplasmic reticulum to the nucleus generated as a consequence of decreased levels of one or more sterols (and in some yeast, changes in oxygen levels) and which proceeds through activation of a sterol response element binding transcription factor (SREBP) to result in up-regulation of target gene transcription.

Genes annotated directly (16):
- scp1 (Sre1 cleavage-activating protein Scap Scp1): involved in, IMP PMID:15797383; IEA; IBA
- dsc1 (ubiquitin-protein ligase E3): involved in, EXP (happens during cellular response to hypoxia) PMID:21504829; IMP PMID:23729666
- gsk31 (serine/threonine protein kinase Gsk31): involved in, IMP PMID:32053662
- dsc3 (protein dsc3): involved in, EXP (happens during cellular response to hypoxia) PMID:21504829; IMP PMID:23729666; IBA
- ufd1 (Hrd1 ubiquitin ligase complex subunit Ufd1): involved in, IMP PMID:28821619
- nro1 (protein Nro1): involved in, IGI with sre1 PMID:19158663
- cdc48 (AAA family ATPase CDC48): involved in, IMP PMID:23729666; IMP PMID:27655872; IMP PMID:28821619
- dsc4 (DSC E3 ubiquitin ligase complex subunit Dsc4): involved in, EXP (happens during cellular response to hypoxia) PMID:21504829; IMP PMID:23729666; IEA; IBA
- ssp2 (AMP-activated serine/threonine-protein kinase catalytic subunit Ssp2): involved in, IMP PMID:32053662
- dsc5 (UBA/UAS domain-containing protein): involved in, IMP PMID:23729666
- sre1 (transcription factor Sre1): involved in, IDA PMID:15797383; IEA
- dsc2 (Dsc E3 ligase complex subunit Dsc2): involved in, EXP (happens during cellular response to hypoxia) PMID:21504829; IMP PMID:23729666
- gsk3 (serine/threonine protein kinase Gsk3): involved in, IMP PMID:32053662
- hhp2 (serine/threonine protein kinase (CK1 family) Hhp2): involved in, IMP PMID:32053662
- ubc4 (ubiquitin-conjugating enzyme Ubc4): involved in, EXP (happens during cellular response to hypoxia) PMID:21504829; IMP PMID:23729666
- rbd2 (rhomboid protease Rbd2): involved in, EXP PMID:27655872

Identifier: GO:0032933
Synonyms: endoplasmic reticulum to nucleus sterol response pathway; endoplasmic reticulum-nuclear sterol response pathway; ER to nucleus sterol response pathway; ER-nuclear sterol response pathway; positive regulation of sterol regulatory element binding protein target gene transcription; positive regulation of sterol regulatory element binding protein target gene transcription involved in sterol depletion response
Parent terms: is a ER-nucleus signaling pathway; is a cellular response to sterol depletion
